Set: KAWASAKI DISEASE
Species: Homo sapiens
Database: Enrichr library GWAS Catalog 2025
Set type: genes mapped to variants associated with a trait
Resource: https://www.ebi.ac.uk/gwas

Genes (42):
BTBD1 PTPRJ TECRL SPECC1L HLA-DQB1 SHANK2 CENPU NUMBL TSBP1 LOC105375012 DAB1 FAM167A TMEM263 RPN2 NAALADL2 SLC16A7 SARNP PGBD1 ZFHX3 CARMIL1 BLK HLA-DQB2 PPM1L FCGR2A MIA
PELI1 COPB2 OR13C4 LTA ENPP6 KIF25 ITPKC RAB4B CASP3 MED30 EPG5 MICB CD40 RHBDD1 HLA-DOB GALNT18 TPD52
